GO term: tRNA (uracil(54)-C5)-methyltransferase activity, S-adenosyl methionine-dependent
Species: Aspergillus nidulans FGSC A4
Database: Gene Ontology annotations
Description: Catalysis of the reaction: S-adenosyl-L-methionine + uridine54 in tRNA = 5-methyluridine54 in tRNA + H+ + S-adenosyl-L-homocysteine.
Identifier: GO:0030697
Synonyms: S-adenosyl methionine-dependent tRNA (m5U54) methyltransferase activity; S-adenosylmethionine-dependent tRNA (m5U54) methyltransferase activity; tRNA (uracil(54)-C(5))-methyltransferase activity, S-adenosyl methionine-dependent
Parent terms: is a S-adenosylmethionine-dependent methyltransferase activity; is a tRNA (uridine) methyltransferase activity
Aspect: molecular function
Evidence codes: IEA electronic annotation

Genes annotated directly (1):
- ANIA_00141 (tRNA (uracil(54)-C(5))-methyltransferase): enables, IEA
